Organism: Saccharomyces cerevisiae
Source: YeastEnrichr library GO Molecular Function 2018
Set type: genes annotated to a Gene Ontology molecular function

Genes (13):
DIS3, XRN1, CCR4, RAT1, DSS1, USB1, REX2, SUV3, RRP6, POP2, REX3, SSD1, RNH70

Gene set: exoribonuclease activity, producing 5'-phosphomonoesters (GO:0016896)
